PMC4816531-pntd.0004570.s003.xls-LCD Vs C UP-Unnamed 3
Homo sapiens, Enrichr library Rummagene signatures

Study: PMC4816531
Set type: gene sets mined from supplementary tables of open-access papers
Resource: https://rummagene.com/

Labelled up (14):
ARHGAP11A, ATP8B2, CSGALNACT1, CUBN, CXCR1, GRAP2, GSTM1, GSTM5, MT1X, MT2A, NMUR1, PRSS23, SLC4A4, SLC4A7
